Organism: Mus musculus
Source: Alliance of Genome Resources disease annotations
Evidence codes: IEA electronic annotation

Associated genes (1):
- Ftcd (formiminotransferase cyclodeaminase): implicated via orthology, IEA based on FTCD (Hsa)

Disease: glutamate formiminotransferase deficiency
A vitamin metabolic disorder characterized by elevated formiminoglutamate in urine and plasma and variable intellectual, developmental, and hematological phenotypes that has material basis in homozygous or compound heterozygous mutation in the FTCD gene on chromosome 21q22.3.
Identifier: DOID:0111679
Synonyms: Arakawa syndrome 1; FIGLUria; FIGLU-Uria; formiminoglutamic acidemia; formiminoglutamic aciduria; formiminoglutamicaciduria (FIGLU-uria)
Parent terms: is a vitamin metabolic disorder; is a autosomal recessive disease
